ZNF684 (zinc finger protein 684)
Homo sapiens, ChEA3 tissue library, hematopoietic

Content: genes co-expressed with the factor in samples of this tissue

Co-expressed genes (300):
GGT6, RP11-53M11.5, ZNF300P1, ADAM29, DRAXIN, HAP1, TCF23, SSTR2, SLC29A4, MOGAT3, XPNPEP3, FER1L4, NPFFR1, PSAT1P4, SLC28A2, LRRC46, CA5A, MOBP, CA6, ARHGEF4, PRR19, RIMS2, PIGR, YWHAQP5, KCTD19,
ZFP14, PDE4C, PRSS27, PLPP2, CHST6, AARD, TLCD2, AC073065.3, ZNF843, PRKN, RBM22P2, CCDC40, HAMP, CTC-543D15.1, ABCB5, TSPAN10, P2RX5-TAX1BP3, MYH7B, Z97634.3, SCIN, SYNPO2L, TYRO3, CHDH, VSTM4, USHBP1,
SULT2A1, PYGM, DACT3, IQANK1, DNAL1, POPDC1, ZNF382, SVOP, MAS1, ZNF284, CFAP74, CCDC27, RP11-2I17.1, PEX5L, PRELP, TMEM130, TFAP4, RP11-176H8.1, RNF207, RP11-231P20.2, TACC2, FFAR2, RBFOX3, SCRG1, HERC2P8,
PSPN, RP11-77H9.1, SCN3B, MYO15A, CMB9-22P13.1, NANOG, GALR1, DDX25, RFTN2, ACOXL, SLC7A14, AC016712.1, PLA2G4C, CPT1C, CTD-2206N4.4, FLJ42102, CTRC, HERC2P5, WNT9B, PRR27, GTF2IRD1, RP11-183E9.2, SYP, DENND2A, GLB1L3,
GHR, SH2D3A, CCR4, SAMD5, MCMDC2, ONECUT3, ACBD7, CA14, DNAJC22, TSLIG3C, CYP4F8, CDON, PRELID3A, RP5-961K14.2, PCDHA10, RPL5P14, SEC14L6, ATP6V0D2, TINAGL1, STMND1, BMPR1A, CATSPERB, ZNF969P, ZNF483, KIR3DX1,
FBXO27, TINCR, FLT3LG, MDS2, FBXW10, IYD, FUT2, DNAH7, ZNF774, ARPIN, RP11-382D8.5, HMGB1P39, HES2, MAPT, CYP2B7P, SLC1A2, SLC16A10, MRPS17P1, PCDHB1, RP11-44F14.1, SLC30A2, RP11-362F19.2, ADAMTS4, PCDHB9, RPLP0P2,
RND1, RPL3P2, RP11-339B9.1, OPA3, HCAR1, ESR2, KRT15, CATSPERG, MIR9-1HG, LGI1, CCDC38, HOGA1, PROM2, DCDC1, SLC25A34, TNNT2, SLC51A, RP11-617J18.1, RP11-15G8.1, AC110926.4, ARHGDIG, KLC3, TTYH1, SLC52A1, CYP3A43,
RP11-820K3.3, SLC1A6, AIG1, C2orf92, SLC24A2, ZBTB8B, CPAMD8, PCDHA9, FBLIM1, RP13-198D9.4, MANSC1, C5AR2, CFAP221, NOS2P3, DFFB, CNDP1, PKD2L2, LRRC36, FGD5P1, RP11-484L7.1, TTC16, RGS9, EFCAB12, GTF2IRD2, DISP2,
UQCRHL, EYS, KCNK3, GPLD1, TRIM73, CD209, MKRN9P, LLPH, LRRC74B, RPL15P3, GPX2, KSR2, EFCAB6, APOC1P1, ZNF793, RPS3AP26, CCL16, TRMT10B, MAST1, UGT8, GATM, RPL7P1, PROSER3, HSD17B13, PKD1L2,
ABCA8, CELA2A, HSPA4L, CEP126, SLC19A4P, NDE1P2, ATP1B4, XKR4, RP1-296G17.3, MS4A10, FFAR4, ANKS4B, WDR93, FRMPD1, KLB, OR13I1P, ZFP42, FITM2, KIAA1210, MTFMT, AP4S1, AC092933.4, DENND2C, CEP76, TNIP3,
EML1, RP1-76C18.1, RP11-124D2.7, A1BG, RERG, CFTR, WDR31, FARP1, RPL7P23, ATCAY, RP11-229P13.2, PHYHD1, OTUD6A, SLC25A42, GALNT16, CHRNB4, LINC03042, PLCD3, ZNF19, ALDH8A1, RP11-586D19.1, OTUD7B, GSTZ1, NOS1, PCDHGA8,
RPS3AP5, SIM2, AQP6, LHFPL5, ZNF713, ANKRD62, NPHP1, ESYT3, RP11-58E21.1, PGBD5, AC009967.3, KCNH6, LRRC74BNL, PCBD2, ZFR2, SPATA6L, RAB36, MARVELD3, WTIP, ZNF674, CHST5, LASP1NB, ADGRG2, TRPV3, ITIH5
